Organism: Gallus gallus
Source: miRDB v6.0
Method: targets predicted by MirTarget, scored from 50 to 100; a score above 80 is most likely real

Predicted targets, score 80 to 90 (37):
ACLY, AK4, ANKRD44, ARHGDIA, ASH1L, CACUL1, CELF4, CELF6, CLTA, CNN2, DDR2L, DNM1L, FBXO18, GOLIM4, GPR85, GRM5, HMG20B, HS2ST1, KCNQ2, LOC101747338, MAML1, MFSD13A, MLLT1, NXPH2, OSBPL8,
PGM2, PI4K2B, PRELID3B, PRRX1, PTMS, RMDN3, RTN4RL1, RUFY1, SLC6A1, SMARCD1, ULK2, VAPB

Predicted targets, score 90 to 100 (39):
AKAP9 ANKRD12 BCL2L1 CORO1C CTBP2 CYB5B DDX3X DOLPP1 ERN1 FAM117B FBXL12 GAPVD1 GDNF GNB1 GOPC HELZ2 JADE2 JMJD8 LHFPL6 LIMK2 LOC424740 MECOM MYH9 MYO9B PDE7B
PFN2 PIK3C2A PPP2CA PPP2CB PPP4R3A PPP4R3B PREX1 PTBP2 RBMXL1 SEC24A SEC61B SLC35C2 SPPL3 VAT1

Transcript models since retired from RefSeq, score 80 or more (39):
XM_015283532, XM_015278775, XM_015283583, XM_015279063, XM_015296320, XM_015277532, XM_015300061, XM_015300064, XM_015279794, XM_015296636, XM_004947102, XM_015300066, XM_015278728, XM_015300062, XM_015278687, XM_015300069, XM_015283696, XM_004947099, XM_015278895, XM_015291093, XM_015300070, XM_015300067, XM_015279796, XM_004943504, XM_015298713,
XM_015296637, XM_420845, XM_015297659, XM_015301124, XM_015296635, XM_015277531, XM_015296639, XM_015278844, XM_015300068, XM_424482, XM_015297658, XM_015279789, XM_004947100, XM_015293465

microRNA: gga-miR-133a-3p
